# HSF6 binding targets

Organism: Arabidopsis thaliana
Source: Plant Cistrome DAP-seq (O'Malley et al. 2016)
Assay: DAP-seq on native, methylated leaf genomic DNA
Peaks: 1227
Target rule: peak summit from 1,000 bp upstream to 200 bp downstream of the gene start

Genes with a peak near their start (395):
AT4G37130, AT5G03460, AT1G21560, AT1G69030, BI1, AT2G36053, AT2G24300, GSTF7, AT1G10330, FBA8, SAUR27, D2HGDH, CYP71B29, CLPB4, AT1G70949, PRR7, AT3G12050, TPP, AT4G26488, NTL9, AT3G50620, AT2G20080, AT5G02811, AT2G03565, AT5G52901,
AT1G07400, VPS26B, AT3G17350, AT5G62970, AT4G14272, SR30, AT4G08910, SK19, RAP, AT1G59860, AT2G40310, VIP2, TPK4, AT1G21550, MLP31, CLPR4, HDT4, AT2G17975, LYC, RTFL5, AT3G05905, CDC48B, AT2G18970, AT5G53100, AT3G44190,
AT2G43560, CIPK19, AT5G51440, AT5G39600, AT3G44140, AT1G65240, CYP718, MEE50, GSTL2, AT5G17410, AT4G14290, AT2G30615, FAP2, AT5G27290, AT5G20447, AT3G05327, DSK2, AT5G60964, AT2G15950, UNE1, AT5G13130, AT5G12040, AT-HSFB2B, EMP1, AT3G09340,
UCNL, AT5G06450, AT3G22770, AT1G51340, TTL4, CPN10, CYP71B28, SLP1, AT4G28480, AT3G53910, AT1G51020, RER1B, AT1G22110, AT1G27300, AT3G61763, AT1G32730, MBF1C, SAR1, HSP70T-2, AT3G10415, AT5G43660, AT3G49720, TO2, AT2G28460, AT1G76170,
emb2411, AT5G37667, PRK4, AT5G03435, DL1B, AT3G13310, AT1G31450, TAF7, AT3G02500, AT1G74240, AT4G18450, OSB4, AT2G17020, AT2G43200, AT2G02750, AT3G46390, AT4G29905, UBC2, AT5G57250, ALMT12, SK18, AT4G12405, ATCSLB05, AT2G25510, AT4G01260,
Hsp70-2, RHA1, AT5G61570, LSM1B, AT1G26800, CDC48, AtCDC48B, VDAC4, Hop3, EPF2, AT2G42650, AT1G04645, AT4G15545, AT2G24680, AT1G54050, AT4G33905, AT3G05835, AT5G03440, AT2G17030, SAUR28, AT3G47070, AT1G03140, AT1G67470, SUS6, AT1G71000,
TBL2, AT3G09440, AT1G59725, AT5G02170, RRS1, AT2G31902, AT2G46900, AT1G55290, AT3G20180, AT2G29500, AT4G17616, CYP96A13, AT2G13660, AT2G35155, AT2G28450, LIL3:2, HSFA7A, AT2G23090, SLAH2, AT5G55290, RHL2, AT1G19020, AT5G37420, RPN1B, MUR3,
AT1G74875, AT4G03135, AT4G04260, AT5G37670, MEB1, MIR863, AT1G30300, AT3G07090, SS2, AT3G49320, IDD16, AT2G01023, AT4G17585, TOPP1, AT3G10240, MYB65, Fes1A, AT3G48220, AT5G53150, SYN1, DIC3, AT1G73380, FER4, RTFL4, AT3G56720,
AT1G50140, AT3G27360, AT4G16140, AT2G27200, AtLEA4-1, AT3G26890, AT5G03445, YAO, AT3G60180, AT4G14300, AT5G02450, AT5G10880, AT2G20940, AT5G10320, EMB2107, AT3G63340, AT4G00390, AT4G08270, AT1G08845, AT5G25280, SPA3, SCPL49, AT2G29510, AT1G09421, MAP1D,
AT1G13850, AT1G09150, PCNA2, AT2G34370, AT1G03070, AT1G45403, AT5G52540, AT2G29820, AT5G16030, HSFA2, RABG3B, NAT12, NAC2, AT3G48900, AT4G20330, AT4G28430, VMA10, CIPK17, AT2G24513, HSP90.1, AT5G14011, ASIL1, Hsp70-15, AT5G35960, AT2G44330,
AT1G45332, AT4G02920, AT2G20930, AT3G49330, AT-HSFA7B, CYP71B4, SDG37, AT5G50270, AT5G11140, AT5G46600, HSP81-2, AT1G11730, ftsh4, AT4G28170, HD2C, AT1G20430, AT3G48400, INT3, AT2G20560, DWF4, AOP3, AT3G57480, AT4G12240, AT4G28230, CDPMEK,
AT5G55970, AT1G03150, EME1B, LCR56, cpHsc70-2, AT1G30290, AT3G15770, AT5G37460, IMS2, AT1G33415, MGD2, AT3G59210, NIMIN-3, GAUT12, AT4G27652, AT3G15909, AT3G15359, AT2G23834, AT3G25550, AT3G18900, BHLH92, AT1G21670, PRORP1, DAR6, AT1G14200,
PNM1, AT5G60700, FKF1, AGL105, PSAF, AT5G42740, SUVR4, AT2G20950, DDB1A, AT5G57120, EYE, RABB1a, ENODL11, AT1G52560, AT3G19610, AT1G16230, AT1G27090, AT2G25500, SCY1, AT2G46540, AT3G46070, AT2G25330, AT1G65250, AT5G52010, UBA 2,
AT1G14205, COBL2, AT2G32140, AT2G27800, AT1G65230, AT1G59910, AT2G21120, AT1G02952, SIC, SUVH5, AT1G35660, AT5G49555, AT5G18970, SCL33, AT5G27300, VIN3, AT4G20340, ARFA1F, ASD2, AT3G41761, AT5G48575, AT3G61770, AT2G23093, AT1G19040, AT1G52860,
CYP71B8, AT3G23350, AT5G55770, AT2G43500, MAC5A, AT2G20142, AT2G20400, ATERDJ3A, SPD1, AT4G03130, MAC5B, HSP17.6A, AT5G60963, PCNA1, LIS, AT4G37710, LACS8, EXO70B2, RTFL17, AT3G09585, AT1G76280, AT3G01185, AT1G65190, AT5G51055, ERF13,
MIR850, AT5G09890, NTMC2T6.1, MKS1, emb1997, AT4G28162, AT2G33840, PS2, AT5G39800, AT2G32090, AT5G09910, LATE, AT2G29810, UGLYAH, AT3G04997, RHL41, AT1G52870, AT3G08960, AT5G43211, AT3G11770

Family: HSF
GEO sample: GSM1925345
